Organism: Mus musculus
Source: Gene Ontology annotations
Aspect: biological process
Evidence codes: IEA electronic annotation; IGI genetic interaction; IMP mutant phenotype; ISO sequence orthology; ISS sequence or structural similarity

Genes annotated directly (10):
- Adamts12 (ADAM metallopeptidase with thrombospondin type 1 motif 12): involved in, IGI with Adamts7 (part of collagen fibril organization; part of ossification involved in bone maturation; occurs in hindlimb tendon) PMID:29618652; IEA
- Adamts17 (ADAM metallopeptidase with thrombospondin type 1 motif 17): involved in, IEA
- Adamts7 (ADAM metallopeptidase with thrombospondin type 1 motif 7): involved in, IGI with Adamts12 (part of collagen fibril organization; part of ossification involved in bone maturation; occurs in hindlimb tendon) PMID:29618652; IEA
- B4galt7 (beta-1,4-galactosyltransferase 7): involved in, ISS; IEA; ISO
- Bmp2 (bone morphogenetic protein 2): acts upstream of or within, IGI with Ihh PMID:16935278
- Col11a1 (collagen, type XI, alpha 1): acts upstream of or within, IMP PMID:3070812
- Col2a1 (collagen, type II, alpha 1): acts upstream of or within, IMP PMID:3070812; IMP (occurs in long bone epiphysis) PMID:7276808
- Ihh (Indian hedgehog): acts upstream of or within, IGI with Bmp2 PMID:16935278
- Naglu (alpha-N-acetylglucosaminidase (Sanfilippo disease IIIB)): acts upstream of or within, IMP PMID:25267636
- Ppard (peroxisome proliferator activator receptor delta): involved in, ISO; IEA

Further genes annotated to more specific terms (88):
Acan Adamts20 Adamts4 Angpt1 Arsb B3galt6 B3gat1 B3gat2 B3gat3 B3gnt7 B4galt4 Bmpr1b Bmpr2 Bpnt2 Btk Cant1 Chpf Chpf2 Chst1 Chst10 Chst11 Chst12 Chst13 Chst14 Chst3
Chst5 Chst7 Chst8 Chst9 Chsy1 Chsy3 Csgalnact1 Csgalnact2 Cytl1 Dse Dsel Ext1 Ext2 Extl1 Extl3 Fam20b Foxl1 Galns Galnt3 Glb1 Glce Gns Gpc1 Gusb Hexa
Hexb Hgsnat Hpse Hs2st1 Hs3st1 Hs3st2 Hs3st3a1 Hs3st3b1 Hs3st4 Hs3st5 Hs3st6 Hs6st1 Hs6st2 Hs6st3 Hyal1 Hyal4 Ids Idua Igf1 Lipc Man1c1 Ndst1 Ndst2 Ndst3 Ndst4
Pxylp1 Sgsh Slc10a7 Slc35b2 Slc35d1 Slc35d2 Sulf1 Sulf2 Ugdh Ust Vangl2 Xylt1 Xylt2

GO term: proteoglycan metabolic process
The chemical reactions and pathways involving proteoglycans, any glycoprotein in which the carbohydrate units are glycosaminoglycans.
Identifier: GO:0006029
Synonyms: proteoglycan metabolism
Parent terms: is a glycoprotein metabolic process
Child terms with annotated genes: proteoglycan biosynthetic process (65); proteoglycan catabolic process (22); heparan sulfate proteoglycan metabolic process (40); heparin proteoglycan metabolic process (16); keratan sulfate proteoglycan metabolic process (6); chondroitin sulfate proteoglycan metabolic process (34); dermatan sulfate proteoglycan metabolic process (13)
